Palicourea condensata: curated Gene Ontology annotations
Source: UniProt-GOA
Evidence codes: IDA direct assay

defense response (biological process, GO:0006952)
- P84645 (Palicourein): involved in, IDA PMID:11430013
